rhinitis
Mus musculus, Alliance of Genome Resources disease annotations

A upper respiratory infectious disease which involves irritation and inflammation of the mucous membrane of the nose due to viruses, bacteria or irritants. The inflammation results in generation of excessive amounts of mucus leading to runny nose, as well as nasal congestion and post-nasal drip.

Identifier: DOID:4483
Synonyms: nasal catarrh; rhinitides; runny nose
Parent terms: is a nasal cavity disease; is a Inflammation; is a Respiratory Tract Infections
Child terms with annotated genes: allergic rhinitis (120); chronic rhinitis (1)
Evidence codes: IEA electronic annotation

Associated genes (112):
- Adam33 (a disintegrin and metallopeptidase domain 33): implicated via orthology, IEA based on ADAM33 (Hsa)
- Ang (angiogenin, ribonuclease, RNase A family, 5): marker via orthology, IEA based on ANG (Hsa)
- Ang2 (angiogenin, ribonuclease A family, member 2): marker via orthology, IEA based on ANG (Hsa)
- Ang3 (angiogenin, ribonuclease A family, member 3): marker via orthology, IEA based on ANG (Hsa)
- Ang4 (angiogenin, ribonuclease A family, member 4): marker via orthology, IEA based on ANG (Hsa)
- Ang5 (angiogenin, ribonuclease A family, member 5): marker via orthology, IEA based on ANG (Hsa)
- Ang6 (angiogenin, ribonuclease A family, member 6): marker via orthology, IEA based on ANG (Hsa)
- Anxa1 (annexin A1): marker via orthology, IEA based on ANXA1 (Hsa)
- Bdkrb1 (bradykinin receptor, beta 1): marker via orthology, IEA based on BDKRB1 (Hsa)
- Bdkrb2 (bradykinin receptor, beta 2): implicated via orthology, IEA based on BDKRB2 (Hsa)
- Bdnf (brain derived neurotrophic factor): marker via orthology, IEA based on Bdnf (Rno) | implicated via orthology, IEA based on BDNF (Hsa)
- C3 (complement component 3): marker via orthology, IEA based on C3 (Hsa), C3 (Rno)
- C3ar1 (complement component 3a receptor 1): marker via orthology, IEA based on C3AR1 (Hsa)
- C4a (complement C4A): implicated via orthology, IEA based on C4A (Hsa)
- C4b (complement C4B): implicated via orthology, IEA based on C4A (Hsa)
- C5ar1 (complement component 5a receptor 1): marker via orthology, IEA based on C5AR1 (Hsa)
- Casp1 (caspase 1): marker via orthology, IEA based on CASP1 (Hsa)
- Ccl1 (C-C motif chemokine ligand 1): marker via orthology, IEA based on CCL1 (Hsa)
- Ccl11 (C-C motif chemokine ligand 11): marker via orthology, IEA based on CCL11 (Hsa), CCL8 (Hsa), Ccl11 (Rno); IEA based on CCL11 (Hsa)
- Ccl12 (C-C motif chemokine ligand 12): marker via orthology, IEA based on CCL7 (Hsa), CCL8 (Hsa)
- Ccl17 (C-C motif chemokine ligand 17): marker via orthology, IEA based on CCL17 (Hsa)
- Ccl20 (C-C motif chemokine ligand 20): marker via orthology, IEA based on CCL20 (Hsa)
- Ccl22 (C-C motif chemokine ligand 22): marker via orthology, IEA based on CCL22 (Hsa)
- Ccl24 (C-C motif chemokine ligand 24): marker via orthology, IEA based on CCL24 (Hsa)
- Ccl26 (C-C motif chemokine ligand 26): implicated via orthology, IEA based on CCL26 (Hsa)
- Ccl4 (C-C motif chemokine ligand 4): marker via orthology, IEA based on CCL4 (Hsa)
- Ccl7 (C-C motif chemokine ligand 7): marker via orthology, IEA based on CCL7 (Hsa)
- Ccl8 (C-C motif chemokine ligand 8): marker via orthology, IEA based on CCL8 (Hsa)
- Ccr2 (C-C motif chemokine receptor 2): implicated via orthology, IEA based on CCR2 (Hsa)
- Ccr3 (C-C motif chemokine receptor 3): marker via orthology, IEA based on CCR3 (Hsa), Ccr3 (Rno) | implicated via orthology, IEA based on CCR3 (Hsa)
- Cd14 (CD14 antigen): implicated via orthology, IEA based on CD14 (Hsa)
- Cd28 (CD28 antigen): marker via orthology, IEA based on CD28 (Hsa)
- Cd8a (CD8 subunit alpha): marker via orthology, IEA based on CD8A (Hsa)
- Cdc42 (cell division cycle 42): marker via orthology, IEA based on CDC42 (Hsa)
- Cdhr3 (cadherin-related family member 3): implicated via orthology, IEA based on CDHR3 (Hsa)
- Crhr1 (corticotropin releasing hormone receptor 1): marker via orthology, IEA based on CRHR1 (Hsa)
- Crhr2 (corticotropin releasing hormone receptor 2): marker via orthology, IEA based on CRHR2 (Hsa)
- Crlf2 (cytokine receptor-like factor 2): marker via orthology, IEA based on CRLF2 (Hsa)
- Ctla4 (cytotoxic T-lymphocyte-associated protein 4): marker via orthology, IEA based on CTLA4 (Hsa)
- Cx3cl1 (C-X3-C motif chemokine ligand 1): marker via orthology, IEA based on CX3CL1 (Hsa)
- Cxcl5 (C-X-C motif chemokine ligand 5): marker via orthology, IEA based on CXCL6 (Hsa)
- Cyp27b1 (cytochrome P450, family 27, subfamily b, polypeptide 1): marker via orthology, IEA based on CYP27B1 (Hsa)
- Cyp2d10 (cytochrome P450, family 2, subfamily d, polypeptide 10): implicated via orthology, IEA based on CYP2D6 (Hsa)
- Cyp2d11 (cytochrome P450, family 2, subfamily d, polypeptide 11): implicated via orthology, IEA based on CYP2D6 (Hsa)
- Cyp2d12 (cytochrome P450, family 2, subfamily d, polypeptide 12): implicated via orthology, IEA based on CYP2D6 (Hsa)
- Cyp2d22 (cytochrome P450, family 2, subfamily d, polypeptide 22): implicated via orthology, IEA based on CYP2D6 (Hsa)
- Cyp2d26 (cytochrome P450, family 2, subfamily d, polypeptide 26): implicated via orthology, IEA based on CYP2D6 (Hsa)
- Cyp2d34 (cytochrome P450, family 2, subfamily d, polypeptide 34): implicated via orthology, IEA based on CYP2D6 (Hsa)
- Cyp2d40 (cytochrome P450, family 2, subfamily d, polypeptide 40): implicated via orthology, IEA based on CYP2D6 (Hsa)
- Cyp2d9 (cytochrome P450, family 2, subfamily d, polypeptide 9): implicated via orthology, IEA based on CYP2D6 (Hsa)
- Cysltr1 (cysteinyl leukotriene receptor 1): marker via orthology, IEA based on CYSLTR1 (Hsa)
- Cysltr2 (cysteinyl leukotriene receptor 2): marker via orthology, IEA based on CYSLTR2 (Hsa)
- Fcer1a (Fc receptor, IgE, high affinity I, alpha polypeptide): marker via orthology, IEA based on FCER1A (Hsa)
- Fis1 (fission, mitochondrial 1): marker via orthology, IEA based on Fis1 (Rno)
- Glcci1 (glucocorticoid induced transcript 1): implicated via orthology, IEA based on GLCCI1 (Hsa)
- H2-Aa (histocompatibility 2, class II antigen A, alpha): implicated via orthology, IEA based on HLA-DQA1 (Hsa)
- H2-Ab1 (histocompatibility 2, class II antigen A, beta 1): implicated via orthology, IEA based on HLA-DQB1 (Hsa)
- Hdc (histidine decarboxylase): marker via orthology, IEA based on Hdc (Rno) | implicated via orthology, IEA based on HDC (Hsa)
- Hgf (hepatocyte growth factor): implicated via orthology, IEA based on HGF (Hsa)
- Hnmt (histamine N-methyltransferase): implicated via orthology, IEA based on HNMT (Hsa)
- Il10 (interleukin 10): marker via orthology, IEA based on IL10 (Hsa)
- Il13 (interleukin 13): marker via orthology, IEA based on Il13 (Rno) | implicated via orthology, IEA based on IL13 (Hsa)
- Il16 (interleukin 16): marker via orthology, IEA based on IL16 (Hsa)
- Il17a (interleukin 17A): implicated via orthology, IEA based on IL17A (Hsa)
- Il18 (interleukin 18): marker via orthology, IEA based on IL18 (Hsa)
- Il1b (interleukin 1 beta): marker via orthology, IEA based on IL1B (Hsa), Il1b (Rno) | implicated via orthology, IEA based on IL1B (Hsa)
- Il1rl1 (interleukin 1 receptor-like 1): marker via orthology, IEA based on IL1RL1 (Hsa)
- Il1rn (interleukin 1 receptor antagonist): implicated via orthology, IEA based on IL1RN (Hsa) | marker via orthology, IEA based on IL1RN (Hsa)
- Il2 (interleukin 2): implicated via orthology, IEA based on IL2 (Hsa)
- Il22 (interleukin 22): marker via orthology, IEA based on IL22 (Hsa)
- Il22b (interleukin 22B): marker via orthology, IEA based on IL22 (Hsa)
- Il22ra1 (interleukin 22 receptor, alpha 1): implicated via orthology, IEA based on IL22RA1 (Hsa)
- Il23r (interleukin 23 receptor): implicated via orthology, IEA based on IL23R (Hsa)
- Il4 (interleukin 4): marker via orthology, IEA based on IL4 (Hsa), Il4 (Rno)
- Il4ra (interleukin 4 receptor, alpha): implicated via orthology, IEA based on IL4R (Hsa)
- Il6 (interleukin 6): marker via orthology, IEA based on IL6 (Hsa)
- Il9 (interleukin 9): marker via orthology, IEA based on IL9 (Hsa)
- Lep (leptin): implicated via orthology, IEA based on LEP (Hsa)
- Ltc4s (leukotriene C4 synthase): marker via orthology, IEA based on LTC4S (Hsa)
- Mbl2 (mannose-binding lectin (protein C) 2): implicated via orthology, IEA based on MBL2 (Hsa) | marker via orthology, IEA based on MBL2 (Hsa)
- Mfn1 (mitofusin 1): marker via orthology, IEA based on Mfn1 (Rno)
- Mif (macrophage migration inhibitory factor (glycosylation-inhibiting factor)): marker via orthology, IEA based on MIF (Hsa)
- Mir19a (microRNA 19a): marker via orthology, IEA based on MIR19A (Hsa)
- Mmp9 (matrix metallopeptidase 9): marker via orthology, IEA based on MMP9 (Hsa)
- Ms4a2 (membrane-spanning 4-domains, subfamily A, member 2): implicated via orthology, IEA based on MS4A2 (Hsa)
- Muc5ac (mucin 5, subtypes A and C, tracheobronchial/gastric): implicated via orthology, IEA based on Muc5ac (Rno) | marker via orthology, IEA based on MUC5AC (Hsa), Muc5ac (Rno)
- Ngf (nerve growth factor): marker via orthology, IEA based on NGF (Hsa)
- Ngfr (nerve growth factor receptor (TNFR superfamily, member 16)): marker via orthology, IEA based on NGFR (Hsa)
- Nod1 (nucleotide-binding oligomerization domain containing 1): marker via orthology, IEA based on NOD1 (Hsa)
- Nod2 (nucleotide-binding oligomerization domain containing 2): implicated via orthology, IEA based on NOD2 (Hsa)
- Nos2 (nitric oxide synthase 2, inducible): marker via orthology, IEA based on NOS2 (Hsa)
- Ntrk1 (neurotrophic tyrosine kinase, receptor, type 1): marker via orthology, IEA based on NTRK1 (Hsa)
- Opa1 (OPA1, mitochondrial dynamin like GTPase): marker via orthology, IEA based on Opa1 (Rno)
- Pcdh1 (protocadherin 1): marker via orthology, IEA based on PCDH1 (Hsa)
- Prg2 (proteoglycan 2, bone marrow): marker via orthology, IEA based on PRG2 (Hsa)
- Prkra (protein kinase, interferon inducible double stranded RNA dependent activator): marker via orthology, IEA based on PRKRA (Hsa)
- Ptgdr2 (prostaglandin D2 receptor 2): marker via orthology, IEA based on PTGDR2 (Hsa)
- Rora (RAR-related orphan receptor alpha): marker via orthology, IEA based on RORA (Hsa)
- Scgb3a2 (secretoglobin, family 3A, member 2): marker via orthology, IEA based on SCGB3A2 (Hsa)
- Serpine1 (serine (or cysteine) peptidase inhibitor, clade E, member 1): marker via orthology, IEA based on SERPINE1 (Hsa) | implicated via orthology, IEA based on SERPINE1 (Hsa)
- Sftpd (surfactant associated protein D): implicated via orthology, IEA based on SFTPD (Hsa)
- Tap1 (transporter 1, ATP-binding cassette, sub-family B (MDR/TAP)): implicated via orthology, IEA based on TAP1 (Hsa)
- Tgfb1 (transforming growth factor, beta 1): marker via orthology, IEA based on TGFB1 (Hsa)
- Tlr2 (toll-like receptor 2): implicated via orthology, IEA based on TLR2 (Hsa)
- Tlr3 (toll-like receptor 3): marker via orthology, IEA based on TLR3 (Hsa)
- Tlr4 (toll-like receptor 4): marker via orthology, IEA based on TLR4 (Hsa)
- Tlr5 (toll-like receptor 5): marker via orthology, IEA based on TLR5 (Hsa)
- Tlr6 (toll-like receptor 6): implicated via orthology, IEA based on TLR6 (Hsa)
- Tlr7 (toll-like receptor 7): implicated via orthology, IEA based on TLR7 (Hsa)
- Tlr8 (toll-like receptor 8): implicated via orthology, IEA based on TLR8 (Hsa)
- Tnf (tumor necrosis factor): implicated via orthology, IEA based on TNF (Hsa) | marker via orthology, IEA based on TNF (Hsa), Tnf (Rno)
- Vegfa (vascular endothelial growth factor A): marker via orthology, IEA based on VEGFA (Hsa)

Further genes annotated to more specific terms (90):
- Mmp2 (matrix metallopeptidase 2)
- Ccr5 (C-C motif chemokine receptor 5)
- Alox5ap (arachidonate 5-lipoxygenase activating protein)
- Apoa4 (apolipoprotein A-IV)
- H2-Q4 (histocompatibility 2, Q region locus 4)
- Xpc (xeroderma pigmentosum, complementation group C)
- Il12rb1 (interleukin 12 receptor, beta 1)
- Ccl2 (C-C motif chemokine ligand 2)
- Icam1 (intercellular adhesion molecule 1)
- Il5 (interleukin 5)
- Il25 (interleukin 25)
- Cyp2c29 (cytochrome P450, family 2, subfamily c, polypeptide 29)
- Irak4 (interleukin-1 receptor-associated kinase 4)
- Gsto1 (glutathione S-transferase omega 1)
- Alox5 (arachidonate 5-lipoxygenase)
- Cyp2c39 (cytochrome P450, family 2, subfamily c, polypeptide 39)
- Abcb1a (ATP-binding cassette, sub-family B member 1A)
- Ercc1 (excision repair cross-complementing rodent repair deficiency, complementation group 1)
- Abcb1b (ATP-binding cassette, sub-family B member 1B)
- Cd40 (CD40 antigen)
- Chil4 (chitinase-like 4)
- Cyp2c37 (cytochrome P450, family 2. subfamily c, polypeptide 37)
- Fga (fibrinogen alpha chain)
- Egr1 (early growth response 1)
- Ighe (Immunoglobulin heavy constant epsilon)
- H2-Q10 (histocompatibility 2, Q region locus 10)
- Chil6 (chitinase-like 6)
- Kdr (kinase insert domain protein receptor)
- Cyp2c38 (cytochrome P450, family 2, subfamily c, polypeptide 38)
- Nr3c1 (nuclear receptor subfamily 3, group C, member 1)
- Il17f (interleukin 17F)
- Gstp1 (glutathione S-transferase, pi 1)
- Gstp3 (glutathione S-transferase pi 3)
- H2-T23 (histocompatibility 2, T region locus 23)
- Cxcr1 (C-X-C motif chemokine receptor 1)
- Ccl5 (C-C motif chemokine ligand 5)
- H2-Q6 (histocompatibility 2, Q region locus 6)
- Chia1 (chitinase, acidic 1)
- Emsy (EMSY, BRCA2-interacting transcriptional repressor)
- Prkg1 (protein kinase, cGMP-dependent, type I)
- F2 (coagulation factor II)
- Tacr1 (tachykinin receptor 1)
- Cd40lg (CD40 ligand)
- Cd86 (CD86 antigen)
- Pon1 (paraoxonase 1)
- H2-Q8 (histocompatibility 2, Q region locus 8)
- Muc1 (mucin 1, transmembrane)
- H2-Q1 (histocompatibility 2, Q region locus 1)
- Bcl2 (B cell leukemia/lymphoma 2)
- H2-Q7 (histocompatibility 2, Q region locus 7)
- Edn1 (endothelin 1)
- Cat (catalase)
- H2-Q2 (histocompatibility 2, Q region locus 2)
- Scgb1a1 (secretoglobin, family 1A, member 1)
- H2-D1 (histocompatibility 2, D region locus 1)
- Rnase2a (ribonuclease, RNase A family, 2A (liver, eosinophil-derived neurotoxin))
- Itgb2 (integrin beta 2)
- Ifng (interferon gamma)
- Chil3 (chitinase-like 3)
- Tns1 (tensin 1)
- Nos3 (nitric oxide synthase 3, endothelial cell)
- Chit1 (chitinase 1)
- Lpp (LIM domain containing preferred translocation partner in lipoma)
- Npsr1 (neuropeptide S receptor 1)
- Pparg (peroxisome proliferator activated receptor gamma)
- Dnah5 (dynein, axonemal, heavy chain 5)
- Tbxa2r (thromboxane A2 receptor)
- Adipoq (adiponectin, C1Q and collagen domain containing)
- H2-K1 (histocompatibility 2, K1, K region)
- Gstp2 (glutathione S-transferase, pi 2)
- Wdr36 (WD repeat domain 36)
- Tslp (thymic stromal lymphopoietin)
- Fcgr4 (Fc receptor, IgG, low affinity IV)
- Tlr9 (toll-like receptor 9)
- Cma1 (chymase 1, mast cell)
- Il13ra2 (interleukin 13 receptor, alpha 2)
- Il1a (interleukin 1 alpha)
- Il1r1 (interleukin 1 receptor, type I)
- Il3 (interleukin 3)
- H2-L (histocompatibility 2, D region locus L)
- F2rl1 (F2R like trypsin receptor 1)
- Cyp2c50 (cytochrome P450, family 2, subfamily c, polypeptide 50)
- Ptgs1 (prostaglandin-endoperoxide synthase 1)
- Hmox1 (heme oxygenase 1)
- Chil5 (chitinase-like 5)
- Ifngr1 (interferon gamma receptor 1)
- Clec16a (C-type lectin domain family 16, member A)
- Cxcr2 (C-X-C motif chemokine receptor 2)
- Ace (angiotensin I converting enzyme)
- Tnc (tenascin C)
